Set: PMC3307061-onc2011301x21.xls-gene sets-Raouf Bip Vs Com Down
Species: Homo sapiens
Database: Enrichr library Rummagene signatures
Study: PMC3307061
Set type: gene sets mined from supplementary tables of open-access papers
Resource: https://rummagene.com/

Labelled down (130):
NCALD CDA CEACAM1 ACSL1 TJP3 PROM1 TGM5 MDH2 PSG1 ADAM15 CDK5R1 MGAT4A MB PLIN3 EPN1 MUC20 SNW1 RHPN2 NEBL STEAP3 GPR39 B4GALNT3 CXCL5 TM4SF1 MUC1
RASAL1 APOL2 LY6D CEACAM6 PSG4 HDHD5 PRICKLE1 TSPAN33 HPCAL1 TRIM69 MYO5B NCCRP1 B3GNT3 CAST GALK1 SNORC MRPS18A CD74 PSG9 ZNF496 BSPRY ALDH5A1 NFATC1 KRT19 SCGB2A1
PIERCE1 ALDH1A3 HECA ELF3 CLDN8 S100A1 PROM2 EPCAM SOX8 LYPD3 SCNN1B SCGB2A2 GCNT2 MAP3K13 BAIAP2 DNAJC5 FUT2 TLR5 SOCS5 CUEDC1 DNM2 PSG8 NDRG3 CLDN4 NIBAN2
MISP APOL1 KRT23 PSG6 AKAP13 SLC44A2 RIPK3 OSBPL10 HLA-DRA CYB5R2 EVA1C SNAP23 PSG3 KIT SORBS2 FUT2BP GABRP RAC2 VTCN1 FITM2 CD24 SLC6A14 RHOF FAM107A EMP1
VGLL1 PSG7 ALOX5 ADORA1 CCK PKP3 PHLDA1 RNF38 CXCL17 NUP210 FOLR1 RNF220 SMARCA4 LURAP1L MGST2 RAB7A SECTM1 AZGP1 BICDL2 BAMBI KYNU ROR1 CXCL6 RHPN2P1 CEACAM7
PTGIR DEFB1 COBL CEACAM5 NHERF1
